# mitochondrial complex III deficiency nuclear type 2

Organism: Drosophila melanogaster
Source: Alliance of Genome Resources disease annotations
Evidence codes: IEA electronic annotation

A mitochondrial metabolism disease characterized by motor disability, with ataxia, apraxia, dystonia, and dysarthria, associated with necrotic lesions throughout the brain and has material basis in mutation in the TTC19 gene on chromosome 17. It has an autosomal recessive inheritance pattern.

Associated genes (1):
- Ttc19 (Tetratricopeptide repeat domain 19): implicated via orthology, IEA based on TTC19 (Hsa) | implicated, CEA (PBac{WH}Ttc19<f05160>) PMID:21278747; CEA (Ttc19<KO>) PMID:33833234

Identifier: DOID:0060351
Synonyms: MC3DN2
Parent terms: is a mitochondrial complex III deficiency
